positive regulation of sprouting angiogenesis
Homo sapiens, Harmonizome dataset GO Biological Process Annotations 2015

Any process that activates or increases the frequency, rate or extent of sprouting angiogenesis. (Gene Ontology, GO_1903672)

Link: http://amigo.geneontology.org/amigo/term/GO:1903672
Set type: biological process

Genes (9):
- HDAC9 (histone deacetylase 9)
- SRPX2 (sushi repeat containing protein X-linked 2)
- FGF2 (fibroblast growth factor 2)
- FOXC2 (forkhead box C2)
- CIB1 (calcium and integrin binding 1)
- HDAC7 (histone deacetylase 7)
- PPP1R16B (protein phosphatase 1 regulatory subunit 16B)
- VEGFA (vascular endothelial growth factor A)
- PTGS2 (prostaglandin-endoperoxide synthase 2)
